# Defective ALG14 causes congenital myasthenic syndrome (ALG14-CMS)

Organism: Homo sapiens
Source: Harmonizome dataset Reactome Pathways
Set type: pathway
Association: protein-pathway associations from curated pathways
Measurement: association by literature curation

Genes (118):
ALG1, ALG10, ALG10B, ALG11, ALG12, ALG13, ALG14, ALG2, ALG3, ALG5, ALG6, ALG8, ALG9, B4GALT1, B4GALT2, B4GALT3, B4GALT4, B4GALT5, B4GALT6, CALR, CANX, CMAS, CTSA, DAD1, DDOST,
DHDDS, DOLK, DOLPP1, DPAGT1, DPM1, DPM2, DPM3, EDEM1, EDEM2, EDEM3, FUT8, GANAB, GFPT1, GFPT2, GLB1, GMPPA, GMPPB, GNE, GNPNAT1, LMAN1, MAGT1, MAN1A1, MAN1A2, MAN1B1, MAN1C1,
MAN2A1, MAN2A2, MANEA, MCFD2, MGAT1, MGAT2, MGAT3, MGAT4A, MGAT4B, MGAT4C, MGAT5, MLEC, MOGS, MPDU1, MPI, MVD, NANP, NANS, NEU1, NEU2, NEU3, NEU4, NPL, PDIA3, PGM3,
PMM1, PMM2, PREB, PRKCSH, RFT1, RPN1, RPN2, SAR1B, SEC13, SEC23A, SEC24A, SEC24B, SEC24C, SEC24D, SEC31A, SLC17A5, SLC35A1, SRD5A3, ST3GAL1, ST3GAL2, ST3GAL3, ST3GAL4, ST3GAL5, ST3GAL6, ST6GAL1,
ST6GAL2, ST6GALNAC1, ST6GALNAC2, ST6GALNAC3, ST6GALNAC4, ST6GALNAC5, ST6GALNAC6, ST8SIA1, ST8SIA2, ST8SIA3, ST8SIA4, ST8SIA5, ST8SIA6, STT3A, TUSC3, UAP1, UGGT1, UGGT2
